microRNA set: MEF2D
Species: Homo sapiens
Database: miEAA, miRTarBase mature

microRNAs (133):
- hsa-let-7d-5p
- hsa-miR-5584-5p
- hsa-miR-3667-3p
- hsa-miR-522-3p
- hsa-miR-92a-3p
- hsa-miR-575
- hsa-miR-1321
- hsa-miR-3689d
- hsa-miR-3929
- hsa-miR-6769a-5p
- hsa-miR-6813-5p
- hsa-miR-1255a
- hsa-miR-642a-3p
- hsa-miR-6887-5p
- hsa-miR-3941
- hsa-miR-329-3p
- hsa-miR-32-5p
- hsa-miR-6795-5p
- hsa-miR-583
- hsa-miR-6739-5p
- hsa-miR-603
- hsa-miR-7704
- hsa-miR-17-5p
- hsa-miR-4298
- hsa-miR-6891-5p
- hsa-miR-4458
- hsa-let-7g-5p
- hsa-miR-210-3p
- hsa-miR-142-3p
- hsa-miR-3116
- hsa-miR-4685-3p
- hsa-miR-4648
- hsa-miR-6747-3p
- hsa-miR-7109-5p
- hsa-miR-4478
- hsa-miR-6780a-3p
- hsa-miR-6085
- hsa-miR-6743-5p
- hsa-miR-6134
- hsa-miR-92b-3p
- hsa-miR-6789-5p
- hsa-miR-6764-5p
- hsa-miR-6768-5p
- hsa-miR-224-3p
- hsa-miR-1255b-5p
- hsa-let-7c-5p
- hsa-miR-8485
- hsa-miR-4688
- hsa-miR-335-5p
- hsa-miR-324-3p
- hsa-miR-9500
- hsa-miR-5572
- hsa-let-7f-5p
- hsa-miR-122-5p
- hsa-miR-98-5p
- hsa-miR-6812-5p
- hsa-miR-4756-5p
- hsa-miR-99a-5p
- hsa-miR-320a-3p
- hsa-let-7a-5p
- hsa-miR-571
- hsa-miR-7156-3p
- hsa-let-7b-5p
- hsa-miR-4500
- hsa-miR-6851-5p
- hsa-miR-4499
- hsa-miR-3170
- hsa-miR-877-5p
- hsa-let-7i-5p
- hsa-miR-6884-5p
- hsa-miR-6081
- hsa-miR-6826-5p
- hsa-miR-6510-5p
- hsa-miR-4749-3p
- hsa-miR-19b-3p
- hsa-miR-362-3p
- hsa-miR-4739
- hsa-miR-524-5p
- hsa-miR-4722-3p
- hsa-miR-7111-3p
- hsa-miR-3173-3p
- hsa-miR-328-5p
- hsa-miR-6855-5p
- hsa-miR-4447
- hsa-miR-6761-5p
- hsa-miR-1324
- hsa-miR-4472
- hsa-miR-6819-5p
- hsa-miR-92a-2-5p
- hsa-miR-520d-5p
- hsa-miR-4287
- hsa-miR-18a-5p
- hsa-miR-1302
- hsa-miR-877-3p
- hsa-miR-7-5p
- hsa-miR-642b-3p
- hsa-miR-4789-3p
- hsa-miR-4270
- hsa-miR-6733-5p
- hsa-miR-485-5p
- hsa-miR-4441
- hsa-miR-6887-3p
- hsa-miR-4712-3p
- hsa-miR-3153
- hsa-miR-1915-3p
- hsa-miR-4259
- hsa-miR-6835-5p
- hsa-miR-6754-5p
- hsa-miR-1207-5p
- hsa-miR-6881-3p
- hsa-let-7e-5p
- hsa-miR-211-3p
- hsa-miR-210-5p
- hsa-miR-541-3p
- hsa-miR-1913
- hsa-miR-6885-5p
- hsa-miR-1236-3p
- hsa-miR-19a-3p
- hsa-miR-4524b-3p
- hsa-miR-615-5p
- hsa-miR-6840-3p
- hsa-miR-26b-5p
- hsa-miR-5088-3p
- hsa-miR-4433a-3p
- hsa-miR-6769b-5p
- hsa-miR-103a-3p
- hsa-miR-654-5p
- hsa-miR-6737-5p
- hsa-miR-6727-3p
- hsa-miR-20a-5p
- hsa-miR-4726-3p
- hsa-miR-4676-5p
- hsa-miR-670-3p
